Transcription factor: DNMT3A (DNA methyltransferase 3 alpha)
Species: Homo sapiens
Database: TransmiR v3, literature

Repressed microRNAs (13):
- hsa-mir-200b: MDA-MB-231, ChIP, Luciferase reporter assay; PMID 30324719
- hsa-mir-124: PMID 26818357
- hsa-mir-340: DU145, ChIP, DNA pull‐down assays; PMID 33589600
- hsa-mir-564: SKNO-1;HEK-293T, ChIP; PMID 33201243
- hsa-mir-29a: feedback loop; PMID 23939044
- hsa-mir-29b: PMID 27832631
- hsa-mir-497: Nthy-ori 3-1, ChIP; PMID 35066776
- hsa-mir-145: DU145, ChIP, DNA pull‐down assays; PMID 33589600
- hsa-mir-29b-1: feedback loop; PMID 23939044
- hsa-mir-105-1: AGS, ChIP; PMID 28829505
- hsa-mir-133b: SKOV3, ChIP; PMID 31612498
- hsa-let-7b: PMID 27525719
- hsa-mir-149: HEK-293T, ChIP; PMID 35909477
